Organism: Schizosaccharomyces pombe
Source: PomBase single-locus phenotype annotations

Genes whose perturbation gives this phenotype (1):
- loz1 (zf-C2H2 type transcription factor): loz1-25 (amino_acid_mutation, Not assayed or wild type, transcript expression level) PMID:24831008; loz1-427-522 (partial_amino_acid_deletion, Not assayed or wild type, transcript expression level) PMID:24831008; loz1delta (deletion, transcript expression level) PMID:31239353; 6 more

Phenotype: increased RNA level during stress response to zinc ion
A cell phenotype observed in the vegetative growth phase of the life cycle in which the amount of RNA measured in a cell during a cellular stress response to zinc ions is higher than normal. Total RNA or a specific RNA may be affected.
Identifier: FYPO:0007050
Synonyms: increased RNA level during cellular response to excess zinc; increased RNA level during cellular response to high zinc level; increased RNA level during cellular stress response to zinc ion; increased RNA level during response to zinc ion stress; increased RNA level during stress response to zinc; increased RNA level during stress response to zinc ion during vegetative growth
Parent terms: is a increased RNA level during cellular response to zinc ion
